Organism: Homo sapiens
Source: DisGeNET, all sources
Class: Disease or Syndrome

Score below 0.1, mostly text-mined (9):
BRAF, ARAF, RUNX1, LYZ, MAP2K1, MAP2K7, PTPRC, RAF1, ZHX2

Disease: Histiocytosis, Non-Langerhans-Cell
UMLS: C0019624
